FOXP3 (forkhead box P3)
Homo sapiens, ChEA3 tissue library, upper GI

Content: genes co-expressed with the factor in samples of this tissue

Co-expressed genes (300):
OVOS2P, RPSAP73, RP11-589M4.4, ACSBG2, CCDC22, RP4-595K12.2, RP11-365O16.5, RPS26P15, WFIKKN1, RPL3P8, ZNF724, PRSS50, PLPPR1, RPL21P44, HMGB1P11, CCDC141, RP11-188I24.1, DDX10P1, TMEM52, RPS23P7, RP11-417J1.3, RP3-340B19.2, RP11-8J23.1, RPL35A, RP4-612B15.2,
RPL7P18, LRCH2, DACT3, TEN1-CDK3, RFC4, RPL23AP24, AL691477.1, ANAPC10P1, CCDC85A, RP11-92K2.2, NSMCE1, MYRFL, HSPD1P1, TIMM9P2, RP11-25H11.1, MAEL, RP11-592N21.1, RPL10AP1, RP11-259P15.1, ORAI1, IER3IP1, PTGFR, DET1, DLL1, CTC-329H14.1,
MPI, RPS15A, H2BC15, ZNF610, LRRC37A9P, LAG3, RPL27A, LPO, SLC6A4, STRA6, NEK6, TTC8, CH17-13I23.1, IRF2, SETD6, RPL27AP, NPM1P37, RPS29, TCP11, RP11-503N18.5, H3-3B, RPL23AP41, WASHC1, RP11-362F19.2, RPL23AP16,
RP11-403P14.1, GTF2A2, PARP2, ERGIC2, UBXN11, CAAP1, COQ3, RPL7AP73, LBHD1, ACSS3, RP11-449H3.1, TAFA5, NSA2, STAG3L2, NDUFA10, RP11-175B9.3, RP11-360D2.2, C8orf44, PABIR1, CABP1, HS3ST5, TXNL1, SNAI2, RP1-89D4.1, SDHAF4,
BEST3, LSMEM2, CD300LD, DGCR5, GPX8, GRIK4, GUSBP5, PMS2P4, C11orf52, FGFR4, ZNF639, BSDC1, ZNF736P9Y, AMD1P4, ELK1, RPL11P5, LRRC18, CLK3, TPT1P11, TNRC18P2, AC009245.3, PTMAP6, MTCP1, RP11-641C17.4, RPS3AP26,
RP11-546B8.3, ARSG, RP11-428J1.2, SINHCAFP1, CEP162, GCHFR, AC092155.1, RPL22L1, TRIAP1, DVL2, EIF1B, HSPD1P6, BRME1, CRTAM, PACS2, CCDC27, PECAM1, AC016712.1, ADGRG4, NACAP7, PRSS37, WDR83, RP11-299J3.6, RPL23AP65, DOCK8-AS1,
RP11-793K1.1, RPL41, AMY1C, MRPL33, RPL34, CD2BP2, TFCP2, AQP6, PDE10A, NODAL, LOC102724560, POLR1F, DDTL, ZNF568, LRRC4C, GADL1, SSTR3, LHFPL3, SLC13A1, WNK3, SNRPD1, H2BC16P, UCK1, H2BC20P, GPR63,
GATD3, NFKBIB, RPL15P20, CH17-264B6.3, RP11-864G5.1, LAYN, COL13A1, HMGB1P37, OR1N2, MTIF3, RP11-158I3.1, SOCS5P2, RP11-538P18.1, RPL7P23, RP11-731J8.1, ANKS1B, RP11-796G6.1, GP1BB, CAND2, THEM4, ZNF135, SPART, RPS6P21, FBXL5, DDX53,
NAT14, PMS2P1, LRRC72, HMGN2P15, RAC1P2, MROH9, RP11-288G3.3, HMGB1P8, PEX19, OTUD5, C16orf78, FAM241B, RP11-393N4.2, RPS28, RNF223, NPM1, CPLX4, RP11-39C10.1, NLGN1, CBFB, FOXO6, RPL15, DMAC2, CPVL, NUBP2,
AC063976.7, GOLGA2P5, NDUFS6, RPS15AP11, FUT6, UBE2I, COMMD9, NAP1L5, CDADC1, SAMD11, RPS3AP22, AGBL5, UNC5C, MRPL19, SNX22, ZNF599, RP11-330L19.1, MRPS26, LIN37, LCA5L, FUNDC2, SRSF9, CHCHD6, RPL23AP49, SERBP1P1,
MRPL34, CTC-260F20.3, STAP1, TRIM36, TIGAR, CTB-159G17.3, RP11-299H22.3, MYO3B, PPP4R1L, RPL31P63, LRRC37B, ECHS1, RPL7P24, SCT, KLHL28, ZNF28, AC145141.1, UBE2R2, BRI3, SYNC, GDPD4, CDKN1C, RP4-535B20.2, PRSS45P, TRMT112,
CH507-9B2.3, TOMM20L, OR7E148P, RPL31P35, MRPL17, RPS27A, CALM1P1, MAP6D1, FANCB, FPGT, GEMIN7, S100A1, PTTG2, HSPA12A, TMEM256, BCLAF1P1, MBD4, GEN1, HSP90AB7P, ICAM3, SNRPE, RP1-6P5.2, PTPRVP, UMAD1, AC083899.3
